Organism: Homo sapiens
Source: ChEA3 tissue library, muscle
Content: genes co-expressed with the factor in samples of this tissue

Co-expressed genes (300):
NFIL3, TGIF1, ZBTB21, CEBPD, CASP4, CCNH, CSRNP1, SHOX, IL33R, COQ10B, NR4A2, ITPRIP, ANKRD42, BCL10, GADD45B, PLAUR, SLC39A14, GLIS3, FOSL2, PLK3, CGAS, PTPN2, MYC, TMEM243, DUSP1,
PMM2, SAT1, FKBP11, EIF2AK3, NFKBIZ, AHI1, SOCS3, DCAF13, RFX2, GNL2, DDX10, NIFK, CFAP36, IRF1, GADD45A, RAP1B, TVP23B, NGF, SPRED3, FAM133B, PROCR, SBNO2, SP100, RNF216P1, SLC30A7,
ARID5B, RPLP0P2, GNAI3, KLF6, JOSD1, MPV17, PIM1, JUNB, GPRC5A, UGCG, HYCC1, TXN, ZFP36, C11orf96, CRCP, PUM3, ABL2, DDX21, SMAGP, RBM7, ATF3, PIGA, UAP1, BMAL1, SLC35F6,
ANXA1, TBC1D15, CD58, BRIX1, RPGR, KDSR, SOWAHC, PLPP5, CH25H, ZFAND2A, ZC3H12A, GPM6A, ZCCHC7, CDK7, VEPH1, UTP25, RPL3P6, POLR1C, CFAP300, GMFB, BDNF, TMOD3, NDEL1, TULP3, NEDD9,
SLC9B2, FICD, TVP23C, CTTNBP2NL, ZNG1C, NRBF2, NPC1, ERICH1, BUD31, SERPINB8, CWC25, CBLB, ARL13B, ERP44, SPACA9, GEM, ZNF670, PITPNC1, RP5-859M6.1, CHD1, RGS10, MSANTD3, CD9, RPS27L, USP36,
ETS2, RIPK2, OSMR, PINX1, NR4A3, LY96, ZNF669, DOCK5, FMNL2, IFT25, TRAF3IP2, PPP1R15A, ATG3, NHS, FNDC3B, EIF5A2, ZNF331, NUMB, MAP3K8, PTRH2, DYRK3, RABEPK, STEAP1B, ECE2, UTP6,
ZSWIM6, POLR2H, SEC61B, DRC9, IFNGR1, IFITM2, MITD1, UFM1, DNAJC1, AC027612.6, NANS, AC002310.17, CDR2, PPIL4, LRRC75A, DDIT3, IFT20, POLR3C, NOL8, DNAJC3, ISG20L2, LYRM4, NUCB2, FOXP1, UTP23,
ATG12, NSRP1, ABRACL, S100A11, RP11-345J4.5, NXT1, GGN, LIF, CHORDC1, IFT52, NEUROD2, ATF6, OSTF1, IFRD1, CSF2RA, IL12A, RPL7P10, ZNG1E, CPNE8, STX12, SP140L, CD55, MGST1, EMP1, ZNF567,
TMEM138, TIFA, RGS20, BAZ1A, GLRX, CD44, IQCK, RPS18P9, TMEM35B, AC079807.3, SEC61G, NCOA7, ELL2, TAF1A, HS3ST1, SLC25A17, TAF1B, MED19, PCID2, DDX55, NMI, PFDN4, C5AR1, PDCD10, AC004692.5,
RPSAP29, DYNC2LI1, TLK1, RPL5P22, SEC62, RP1-292B18.1, CTBP2, MED8, SNAPC1, MEDAG, EID3, NPHP4, DNAJC2, NPAS2, ORMDL2, ALG2, RPS3AP49, SH3RF1, FGF23, TTC21A, TTPAL, IL7, ATP6V0E1, WTAP, STK4,
DDX31, SELENOS, TMA16, IL4R, LRRC69, RPGRIP1L, MIER1, MLKL, GTPBP4, ARF4, DERL2, EDEM1, RPL23AP75, PFKFB3, C16orf89, GATC, SLC33A1, ARPC3, ALG5, TAOK3, RPS3AP44, C8orf48, IL17RA, CXCL2, HSCB,
NR4A1, SDC4, DCLRE1C, CD47, PPRC1, PDE8A, RPL12P16, KDELR3, SELE, RPL39L, EEF1AKMT3, PPP1R18, CDK17, RPL21P11, KLF4, DUSP11, CTD-2063L20.1, SWAP70, RASSF1, WDR43, BEST1, CHMP1B, RP11-561B11.1, PPIL3, POGLUT1

Transcription factor: MAFF (MAF bZIP transcription factor F)
